Gene list: TG(15:0/22:1(13Z)/24:1(15Z))
Species: Homo sapiens
Database: Harmonizome dataset HMDB Metabolites of Enzymes
Link: http://www.hmdb.ca/metabolites/HMDB43350
Set type: metabolite
Association: protein-metabolite associations by manual literature curation
Measurement: association by literature curation

Genes (34):
- PNPLA3 (patatin like domain 3, 1-acylglycerol-3-phosphate O-acyltransferase)
- PNLIPRP2 (pancreatic lipase related protein 2 (gene/pseudogene))
- LIPG (lipase G, endothelial type)
- PNPLA4 (patatin like domain 4, phospholipase and triacylglycerol lipase)
- LIPC (lipase C, hepatic type)
- PLB1 (phospholipase B1)
- CPT1A (carnitine palmitoyltransferase 1A)
- APOB (apolipoprotein B)
- MOGAT2 (monoacylglycerol O-acyltransferase 2)
- MGLL (monoglyceride lipase)
- CPT1B (carnitine palmitoyltransferase 1B)
- LIPE (lipase E, hormone sensitive type)
- DGAT1 (diacylglycerol O-acyltransferase 1)
- MOGAT1 (monoacylglycerol O-acyltransferase 1)
- SLC27A1 (solute carrier family 27 member 1)
- APOA1 (apolipoprotein A1)
- LIPF (lipase F, gastric type)
- PNLIP (pancreatic lipase)
- P4HB (prolyl 4-hydroxylase subunit beta)
- CES1 (carboxylesterase 1)
- CPT2 (carnitine palmitoyltransferase 2)
- DGAT2 (diacylglycerol O-acyltransferase 2)
- APOE (apolipoprotein E)
- MTTP (microsomal triglyceride transfer protein)
- PNLIPRP1 (pancreatic lipase related protein 1)
- CD36 (CD36 molecule (CD36 blood group))
- APOA4 (apolipoprotein A4)
- LIPA (lipase A, lysosomal acid type)
- LPL (lipoprotein lipase)
- APOA5 (apolipoprotein A5)
- CEL (carboxyl ester lipase)
- CETP (cholesteryl ester transfer protein)
- APOC3 (apolipoprotein C3)
- MOGAT3 (monoacylglycerol O-acyltransferase 3)
